# Sinoatrial node dysfunction and deafness

Organism: Homo sapiens
Source: Orphanet rare diseases and associated genes

Sinoatrial node dysfunction and deafness is a rare genetic disease characterized by congenital severe to profound deafness with no evidence of vestibular dysfunction, associated with sinoatrial node dysfunction with pronounced bradycardia and increased variability of heart rate at rest and episodic syncopes that may be triggered by enhanced physical activity and stress.

Associated genes (1):
- CACNA1D (calcium voltage-gated channel subunit alpha1 D): disease-causing germline mutation(s) (loss of function), PMID:21131953

Identifier: ORPHA:324321
Parent terms: is a Genetic cardiac rhythm disease; is a Rare syndromic genetic deafness
